Organism: Rattus norvegicus
Source: Gene Ontology annotations
Aspect: biological process
Evidence codes: IEA electronic annotation; ISO sequence orthology; ISS sequence or structural similarity

Genes annotated directly (2):
- Kdf1 (keratinocyte differentiation factor 1): involved in, ISS; IEA; ISO
- Pias4 (protein inhibitor of activated STAT, 4): acts upstream of or within, ISO

GO term: limb epidermis development
The process whose specific outcome is the progression of the epidermis of the limb over time, from its formation to the mature structure. The limb epidermis is the outer epithelial layer of the limb, it is a complex stratified squamous epithelium.
Identifier: GO:0060887
Parent terms: is a skin epidermis development; part of limb development
